unequal nucleolus inheritance
Schizosaccharomyces pombe, PomBase single-locus phenotype annotations

A cellular process phenotype observed in the vegetative growth phase of the life cycle in which the nucleolus is partitioned to daughter cells unequally during cell division.

Identifier: FYPO:0004683
Synonyms: unequal mitotic nucleolar partitioning; unequal mitotic nucleolar segregation; unequal nucleolar inheritance; unequal nucleolus distribution; unequal nucleolus inheritance during vegetative growth; unequal nucleolus partitioning
Parent terms: is a cellular process phenotype during vegetative growth

Genes whose perturbation gives this phenotype (2):
- ark1 (aurora kinase): ark1-as3 (amino_acid_mutation, Not assayed or wild type, microscopy) PMID:25778919
- cid14 (TRAMP complex poly(A) polymerase subunit Cid14): cid14delta (deletion, microscopy) PMID:16478992
